Cystic medial necrosis
Homo sapiens, Human Phenotype Ontology gene annotations

A disorder of large arteries, in particular the aorta, characterized by an accumulation of basophilic ground substance in the media with cyst-like lesions associated with degenerative changes of collagen, elastin and the vascular smooth muscle cells.

Identifier: HP:0012180
Synonyms: Arterial cystic medial necrosis
Parent terms: is a Abnormal systemic arterial morphology
Child terms with annotated genes: Mucoid extracellular matrix accumulation (20)

Genes with this phenotype in their diseases (1):
- MYH11 (myosin heavy chain 11): aortic aneurysm, familial thoracic 4 (OMIM:132900, 2/2)

Further genes annotated to more specific terms (19):
ACTA2, EFEMP2, ELN, FBN1, FOXE3, HEY2, LOX, MAT2A, MFAP5, MYLK, PRKG1, SMAD2, SMAD3, SMAD4, TGFB2, TGFB3, TGFBR1, TGFBR2, THSD4
